Organism: Aspergillus nidulans FGSC A4
Source: Gene Ontology annotations
Aspect: molecular function
Evidence codes: IBA biological aspect of ancestor; IEA electronic annotation

Genes annotated directly (1):
- ANIA_09497 (haloacid dehalogenase superfamily protein): enables, IBA; IEA

GO term: pseudouridine 5'-phosphatase activity
Catalysis of the reaction: pseudouridine 5'-phosphate + H2O = pseudouridine + phosphate.
Identifier: GO:1990738
Parent terms: is a phosphatase activity
